phosphatase binding
Dictyostelium discoideum, Gene Ontology annotations

Binding to a phosphatase.

Identifier: GO:0019902
Parent terms: is a enzyme binding
Child terms with annotated genes: protein phosphatase binding (6)
Aspect: molecular function
Evidence codes: IBA biological aspect of ancestor

Genes annotated directly (2):
- cnbB (calcium-binding EF-hand domain-containing protein): enables, IBA
- cnbA (CaM-dependent protein phosphatase, regulatory subunit): enables, IBA

Further genes annotated to more specific terms (5):
DDB_G0268044 DDB_G0270118 dpiA med26 ppme1
